Drugs and their targets in the Therapeutic Target Database (DSigDB)
Organism: Homo sapiens
Each line gives the genes, then the name.

inhibitor of ACACA, ACACB -> CHEMBL378186
inhibitor of ACACA, ACACB -> CP-640186
inhibitor of ACACB -> Diclofop
activator of ACACB; drug s of ACACB -> metformin
inhibitor of ACACB -> Soraphen A
inhibitor of ACAT1 -> CHEMBL270041
inhibitor of ACAT1 -> CHEMBL408322
inhibitor of ACAT1 -> CHEMBL272675
inhibitor of ACAT1; drug s of ACAT1 -> Benoxaprofen
inhibitor of ACAT1, ALOX5 -> NORDIHYDROGUAIARETIC ACID
inhibitor of ACE; drug s of ACE -> enalapril
inhibitor of ACE; drug s of ACE -> PERINDOPRIL
inhibitor of ACE; drug s of ACE -> Enalaprilat
inhibitor of ACE; drug s of ACE -> lisinopril
inhibitor of ACE; drug s of ACE -> Spirapril
inhibitor of ACE -> CHEMBL115153
inhibitor of ACE -> CHEMBL324703
inhibitor of ACE; drug s of ACE -> DESERPIDINE
multitarget of ACE; drug s of ACE -> M-100240
inhibitor of ACE -> PERINDOPRIL ERBUMINE
inhibitor of ACE; drug s of ACE -> Rescinnamin
inhibitor of ACE; drug s of ACE -> cilazapril
inhibitor of ACE; drug s of ACE -> trandolapril
drug s of ACE -> DELAPRIL
inhibitor of ACE; drug s of ACE -> MOEXIPRIL
drug s of ACE -> Renitek
inhibitor of ACE; drug s of ACE -> SureCN683149
inhibitor of ACE; drug s of ACE -> quinapril
drug s of ACE -> temocapril hydrochloride
drug s of ACE -> alacepril
inhibitor of ACE; drug s of ACE -> captopril
inhibitor of ACE; drug s of ACE -> ramipril
inhibitor of ACE; drug s of ACE -> benazepril
inhibitor of ACE -> butein
inhibitor of ACE -> AC1NUQQD
inhibitor of ACE, MME -> CHEMBL287896
multitarget of ACE, MME; inhibitor of ACE, MME; drug s of ACE, MME -> Omapatrilat
inhibitor of ATP2A2, ACE, MME; multitarget of ACE, MME; drug s of ACE, MME -> Gallopamil
inhibitor of ACHE -> N-butylnorlitebamine
inhibitor of ACHE -> Pseudopalmatine Trifluoroacetate
